# AP-1 adaptor complex

Organism: Candida albicans SC5314
Source: Gene Ontology annotations
Aspect: cellular component
Evidence codes: IBA biological aspect of ancestor

A heterotetrameric AP-type membrane coat adaptor complex that consists of beta1, gamma, mu1 and sigma1 subunits and links clathrin to the membrane surface of a vesicle; vesicles with AP-1-containing coats are normally found primarily in the trans-Golgi network. In at least humans, the AP-1 complex can be heterogeneric due to the existence of multiple subunit isoforms encoded by different genes (gamma1 and gamma2, mu1A and mu1B, and sigma1A, sigma1B and sigma1C).

Genes annotated directly: part of, IBA (5):
APL1, APM1, APL4, CAALFM_C200490WA, APL2

Identifier: GO:0030121
Synonyms: HA1; HA1 clathrin adaptor
Parent terms: is a clathrin adaptor complex; part of clathrin coat of trans-Golgi network vesicle
